Gene list: RASGRF1
Species: Homo sapiens
Database: Harmonizome dataset Pathway Commons Protein-Protein Interactions
Description: Ras protein-specific guanine nucleotide-releasing factor 1. The protein encoded by this gene is a guanine nucleotide exchange factor (GEF) similar to the Saccharomyces cerevisiae CDC25 gene product. Functional analysis has demonstrated that this protein stimulates the dissociation of GDP from RAS protein. The studies of the similar gene in mouse suggested that the Ras-GEF activity of this protein in brain can be activated by Ca2+ influx, muscarinic receptors, and G protein beta-gamma subunit. Mouse studies also indicated that the Ras-GEF signaling pathway mediated by this protein may be important for long-term memory. Alternatively spliced transcript variants encoding distinct isoforms have been reported. [provided by RefSeq, Mar 2009] (NCBI Entrez Gene Database, 5923)
Link: http://www.ncbi.nlm.nih.gov/gene/5923
Set type: interacting protein
Association: protein-protein associations from low-throughput or high-throughput protein-protein interaction data
Measurement: association by data aggregation

Genes (95):
- TRPC5 (transient receptor potential cation channel subfamily C member 5)
- TRPV2 (transient receptor potential cation channel subfamily V member 2)
- PPP1R9B (protein phosphatase 1 regulatory subunit 9B)
- TRPC7 (transient receptor potential cation channel subfamily C member 7)
- TRPV5 (transient receptor potential cation channel subfamily V member 5)
- CATSPERD (catsper channel auxiliary subunit delta)
- ITPR1 (inositol 1,4,5-trisphosphate receptor type 1)
- NTRK1 (neurotrophic receptor tyrosine kinase 1)
- CACNB3 (calcium voltage-gated channel auxiliary subunit beta 3)
- HRAS (HRas proto-oncogene, GTPase)
- NTRK3 (neurotrophic receptor tyrosine kinase 3)
- CACNB1 (calcium voltage-gated channel auxiliary subunit beta 1)
- PRKACA (protein kinase cAMP-activated catalytic subunit alpha)
- CACNB4 (calcium voltage-gated channel auxiliary subunit beta 4)
- CNGB1 (cyclic nucleotide gated channel subunit beta 1)
- TRPM8 (transient receptor potential cation channel subfamily M member 8)
- RHOA (ras homolog family member A)
- TRDN (triadin)
- ATP2B4 (ATPase plasma membrane Ca2+ transporting 4)
- NGF (nerve growth factor)
- MCOLN2 (mucolipin TRP cation channel 2)
- CATSPER3 (cation channel sperm associated 3)
- ATP2B2 (ATPase plasma membrane Ca2+ transporting 2)
- ATP2B3 (ATPase plasma membrane Ca2+ transporting 3)
- CATSPER4 (cation channel sperm associated 4)
- TRPV1 (transient receptor potential cation channel subfamily V member 1)
- SNRNP70 (small nuclear ribonucleoprotein U1 subunit 70)
- YWHAE (tyrosine 3-monooxygenase/tryptophan 5-monooxygenase activation protein epsilon)
- RYR1 (ryanodine receptor 1)
- CLIC2 (CLIC family member 2)
- CACNA1E (calcium voltage-gated channel subunit alpha1 E)
- TRPC6 (transient receptor potential cation channel subfamily C member 6)
- NTRK2 (neurotrophic receptor tyrosine kinase 2)
- TPCN1 (two pore segment channel 1)
- HTR3A (5-hydroxytryptamine receptor 3A)
- CATSPER1 (cation channel sperm associated 1)
- KRAS (KRas proto-oncogene, GTPase)
- CATSPERG (catsper channel auxiliary subunit gamma)
- CATSPER2 (cation channel sperm associated 2)
- TPCN2 (two pore segment channel 2)
- ATP2B1 (ATPase plasma membrane Ca2+ transporting 1)
- CEBPA (CCAAT enhancer binding protein alpha)
- P2RX1 (purinergic receptor P2X 1)
- TRPV4 (transient receptor potential cation channel subfamily V member 4)
- MARK3 (microtubule affinity regulating kinase 3)
- NRAS (NRAS proto-oncogene, GTPase)
- RRAS (RAS related)
- TRPM3 (transient receptor potential cation channel subfamily M member 3)
- TRPM2 (transient receptor potential cation channel subfamily M member 2)
- CACNA1A (calcium voltage-gated channel subunit alpha1 A)
- RRAS2 (RAS related 2)
- ORAI1 (ORAI calcium release-activated calcium modulator 1)
- CACNA1C (calcium voltage-gated channel subunit alpha1 C)
- TRPM7 (transient receptor potential cation channel subfamily M member 7)
- RYR3 (ryanodine receptor 3)
- TRPC4 (transient receptor potential cation channel subfamily C member 4)
- TRPC4AP (transient receptor potential cation channel subfamily C member 4 associated protein)
- RYR2 (ryanodine receptor 2)
- TRPM6 (transient receptor potential cation channel subfamily M member 6)
- TRPC1 (transient receptor potential cation channel subfamily C member 1)
- CACNA2D3 (calcium voltage-gated channel auxiliary subunit alpha2delta 3)
- HTR3B (5-hydroxytryptamine receptor 3B)
- EHD4 (EH domain containing 4)
- CACNB2 (calcium voltage-gated channel auxiliary subunit beta 2)
- TNK2 (tyrosine kinase non receptor 2)
- YWHAB (tyrosine 3-monooxygenase/tryptophan 5-monooxygenase activation protein beta)
- RAC1 (Rac family small GTPase 1)
- USP8 (ubiquitin specific peptidase 8)
- CATSPERB (catsper channel auxiliary subunit beta)
- TRPV3 (transient receptor potential cation channel subfamily V member 3)
- PLK1 (polo like kinase 1)
- MCOLN3 (mucolipin TRP cation channel 3)
- STIM1 (stromal interaction molecule 1)
- CACNA1B (calcium voltage-gated channel subunit alpha1 B)
- HTR3D (5-hydroxytryptamine receptor 3D)
- CACNG4 (calcium voltage-gated channel auxiliary subunit gamma 4)
- FKBP1B (FKBP prolyl isomerase 1B)
- TRPV6 (transient receptor potential cation channel subfamily V member 6)
- CACNA1D (calcium voltage-gated channel subunit alpha1 D)
- CDC42 (cell division cycle 42)
- HTR3C (5-hydroxytryptamine receptor 3C)
- TRPM1 (transient receptor potential cation channel subfamily M member 1)
- CACNG2 (calcium voltage-gated channel auxiliary subunit gamma 2)
- TRPC3 (transient receptor potential cation channel subfamily C member 3)
- TP53 (tumor protein p53)
- SRI (sorcin)
- MCOLN1 (mucolipin TRP cation channel 1)
- GRK2 (G protein-coupled receptor kinase 2)
- UBC (ubiquitin C)
- CACNA2D2 (calcium voltage-gated channel auxiliary subunit alpha2delta 2)
- TRPA1 (transient receptor potential cation channel subfamily A member 1)
- MDM2 (MDM2 proto-oncogene)
- ITPR2 (inositol 1,4,5-trisphosphate receptor type 2)
- CNGA1 (cyclic nucleotide gated channel subunit alpha 1)
- ITPR3 (inositol 1,4,5-trisphosphate receptor type 3)
